# Sp5 (trans-acting transcription factor 5)

Organism: Mus musculus
Source: TFLink, small-scale evidence

Targets (1):
- Cdkn1a (cyclin dependent kinase inhibitor 1A): inferred by curator [TRRUST]; PMID 17090534, 29087512
